# absent pituitary gland

Organism: Mus musculus
Source: Mouse Genome Informatics, Mammalian Phenotype annotations of single-gene genotypes

lack of the gland that is normally suspended from the base of the hypothalamus and which secretes somatotropins, prolactin, TSH (thyroid-stimulating hormone), gonadotropins, adrenal corticotropin

Genes whose perturbation gives this phenotype (6):
- Fgf10 (fibroblast growth factor 10): Fgf10<tm1Ska>/Fgf10<tm1Ska> PMID:11062007
- Nog (noggin): Nog<tm1Amc>/Nog<tm1Amc> PMID:17359964
- Nkx2-1 (NK2 homeobox 1): Nkx2-1<tm1Shk>/Nkx2-1<tm1Shk> PMID:21345181; Nkx2-1<tm1Shk>/Nkx2-1<tm1Shk> PMID:8557195; Nkx2-1<tm2Rdl>/Nkx2-1<tm2Rdl> PMID:21345181
- Otx2 (orthodenticle homeobox 2): Otx2<tm2(Otx1)Sia>/Otx2<tm2(Otx1)Sia> PMID:9895322
- Disp1 (dispatched RND transporter family member 1): Disp1<icb>/Disp1<tm1Amc> PMID:15269168
- Morc2a (microrchidia 2A): Morc2a<em1(IMPC)Wtsi>/Morc2a<em1(IMPC)Wtsi>

Identifier: MP:0005315
Synonyms: absence of pituitary gland
Parent terms: is a abnormal pituitary gland morphology
